Zhx3
Mus musculus, miEAA, miRTarBase mature

microRNAs (7):
mmu-miR-17-5p, mmu-miR-19b-3p, mmu-miR-223-3p, mmu-miR-24-3p, mmu-miR-301b-3p, mmu-miR-30e-5p, mmu-miR-758-3p
